Set: Granulomatosis
Species: Homo sapiens
Database: Enrichr library GeDiPNet 2023
Set type: genes associated with a disease
Resource: http://gedipnet.bicnirrh.res.in/

Genes (9):
- PTPN22 (protein tyrosine phosphatase non-receptor type 22)
- CYBB (cytochrome b-245 beta chain)
- PRTN3 (proteinase 3)
- CYBA (cytochrome b-245 alpha chain)
- NCF1 (neutrophil cytosolic factor 1)
- HLA-DPB1 (major histocompatibility complex, class II, DP beta 1)
- CTLA4 (cytotoxic T-lymphocyte associated protein 4)
- HLA-DPA1 (major histocompatibility complex, class II, DP alpha 1)
- NCF2 (neutrophil cytosolic factor 2)
